Organism: Homo sapiens
Source: Harmonizome dataset Pathway Commons Protein-Protein Interactions
Set type: interacting protein
Association: protein-protein associations from low-throughput or high-throughput protein-protein interaction data
Measurement: association by data aggregation

Genes (40):
- ABRAXAS2 (abraxas 2, BRISC complex subunit)
- ACACB (acetyl-CoA carboxylase beta)
- ANKRD28 (ankyrin repeat domain 28)
- ANKRD44 (ankyrin repeat domain 44)
- APC (APC regulator of Wnt signaling pathway)
- ARHGEF2 (Rho/Rac guanine nucleotide exchange factor 2)
- CEP192 (centrosomal protein 192)
- DNAJB1 (DnaJ heat shock protein family (Hsp40) member B1)
- ENTR1 (endosome associated trafficking regulator 1)
- EPS8 (EGFR pathway substrate 8, signaling adaptor)
- FAM193A (family with sequence similarity 193 member A)
- FBF1 (Fas binding factor 1)
- HECTD1 (HECT domain E3 ubiquitin protein ligase 1)
- HNF4A (hepatocyte nuclear factor 4 alpha)
- KRI1 (KRI1 homolog)
- MAGED1 (MAGE family member D1)
- MTMR3 (myotubularin related protein 3)
- NFATC4 (nuclear factor of activated T cells 4)
- NOTCH2 (notch receptor 2)
- NRF1 (nuclear respiratory factor 1)
- PLEKHG1 (pleckstrin homology and RhoGEF domain containing G1)
- PPP1R9A (protein phosphatase 1 regulatory subunit 9A)
- PPP1R9B (protein phosphatase 1 regulatory subunit 9B)
- PPP6C (protein phosphatase 6 catalytic subunit)
- PPP6R1 (protein phosphatase 6 regulatory subunit 1)
- PPP6R2 (protein phosphatase 6 regulatory subunit 2)
- RAD21 (RAD21 cohesin complex component)
- RASSF8 (Ras association domain family member 8)
- RCN2 (reticulocalbin 2)
- SEC16A (SEC16 homolog A, endoplasmic reticulum export factor)
- SHKBP1 (SH3KBP1 binding protein 1)
- SMC1A (structural maintenance of chromosomes 1A)
- SMC3 (structural maintenance of chromosomes 3)
- SNX18 (sorting nexin 18)
- TAF1 (TATA-box binding protein associated factor 1)
- TBK1 (TANK binding kinase 1)
- TBKBP1 (TBK1 binding protein 1)
- TRIM41 (tripartite motif containing 41)
- UBR5 (ubiquitin protein ligase E3 component n-recognin 5)
- USP10 (ubiquitin specific peptidase 10)

Set: NEK4
NIMA-related kinase 4.  (NCBI Entrez Gene Database, 6787)
Link: http://www.ncbi.nlm.nih.gov/gene/6787
